neurodevelopmental disorder with speech impairment and dysmorphic facies
Homo sapiens, Rat Genome Database disease ontology annotations

A autosomal dominant intellectual developmental disorder characterized by developmental delay associated with mild to moderately impaired intellectual development or learning difficulties, behavioral or psychiatric abnormalities, and delayed speech and language acquisition that has material basis in heterozygous mutation in the SETD1A gene on chromosome 16p11.

Identifier: DOID:0070417
Synonyms: NEDSID
Parent terms: is a autosomal dominant intellectual developmental disorder; is a Facies; is a speech disorder
Evidence codes: IAGP association of genotype and phenotype

Genes annotated directly (1):
- SETD1A (SET domain containing 1A, histone lysine methyltransferase): IAGP from ClinVar; IAGP from OMIM; IAGP from ClinVar PMID:24853937; 2 more
